Compound: PD133386
Species: Homo sapiens
Database: Probes & Drugs

Targets (5):
- HTR2A (5-hydroxytryptamine receptor 2A): cellular pActivity 5.7
- DRD4 (dopamine receptor D4): cellular pActivity 8.82
- DRD3 (dopamine receptor D3): cellular pActivity 9.24
- DRD1 (dopamine receptor D1): cellular pActivity 5.68
- DRD2 (dopamine receptor D2): cellular pActivity 8.9
